Organism: Schizosaccharomyces pombe
Source: Gene Ontology annotations
Aspect: molecular function
Evidence codes: IEA electronic annotation

Genes annotated directly (3):
- cta5 (Ca(2+)/Mn(2+)-transporting P-type ATPase P5 type Cta5): enables, IEA
- SPOM_SPCC1672.11C (P-type ATPase P5 type): enables, IEA
- cta4 (P-type calcium transport ATPase Cta4): enables, IEA

Further genes annotated to more specific terms (6):
ccc2, cta3, pma1, pma2, pmc1, pmr1

GO term: P-type transmembrane transporter activity
Primary active transporter that auto-phosphorylates (hence P) at a key conserved aspartate residue, generating a conformational change that allows transport of the substrate. Hydrolysis of the phosphorylated Asp residue, catalyzed by the actuator (A) domain, results in another state with occluded substrates. Upon dissociation of Mg2+ and Pi, the enzyme reverts to the initial state, in which the counter-transported substrate is released into the cytosol.
Identifier: GO:0140358
Synonyms: E1-E2 ATPase; P-type ATPase
Parent terms: is a ATPase-coupled transmembrane transporter activity
Child terms with annotated genes: P-type ion transporter activity (7)
